FOXC2
Homo sapiens, Harmonizome dataset Pathway Commons Protein-Protein Interactions

forkhead box C2. This gene belongs to the forkhead family of transcription factors which is characterized by a distinct DNA-binding forkhead domain. The specific function of this gene has not yet been determined; however, it may play a role in the development of mesenchymal tissues. [provided by RefSeq, Jul 2008] (NCBI Entrez Gene Database, 2303)

Link: http://www.ncbi.nlm.nih.gov/gene/2303
Set type: interacting protein
Association: protein-protein associations from low-throughput or high-throughput protein-protein interaction data
Measurement: association by data aggregation

Genes (314):
CDV3, RPS27L, INSM1, H2AZ1, PML, UBA1, NAIP, KIF20B, RFX7, FOSL2, SUCLG1, RBM10, SDHA, FASTKD1, SNX19, ZBTB40, EHHADH, PSMC1, GEMIN5, MAP3K5, PGD, NUP98, PRRC2A, TPH1, RPS2,
TDG, USP10, LCN12, SYNE1, ABRA, CBFB, ZNF740, RPS16, RAD50, FAF2, YAF2, ZNF703, H1-1, CYBA, SMARCA5, DACT1, C4A, ARID5B, MIDEAS, KALRN, TRAK1, FN1, ZZEF1, MAGI1, RRP1B,
KLF10, TRAP1, ATM, POLG, DDX24, ABCB1, CDC26, PSMA3, TUBA4A, H3-3A, BUB1, CEP55, ZNF354B, TMEM131L, DENND3, WDFY3, LBX2, MYO1D, FZR1, SACS, SEC11C, ABCA1, AHNAK2, DYNC1LI1, AP4B1,
KIF12, PRG4, MCF2L2, MFHAS1, TAF2, CFAP91, NFIL3, FERMT3, CNOT4, RBFOX2, H2AC4, PITX2, PHF20, NCOR1, MRTFA, AGK, NRDC, MUC3A, ERP44, AJAP1, SNRPF, MIB1, KDM5B, CNTN5, FRMD6,
CLEC11A, EP400, CFL1, ETV6, PRKAR1B, HK1, ZNF106, LGALS1, CEP170, ELFN1, MRPL14, PCBP2, XKRX, ETV3, DPM1, SH3RF1, TUFM, LRP1B, RUNX2, CLSTN1, SMC6, ST6GALNAC6, TRRAP, SUMO2, MTRF1,
TNFRSF18, SQOR, USP48, PTBP1, CDC42EP1, TNS2, SAMD9L, ZC3H18, LOX, GFPT1, IL1B, BICRA, RAG1, ADNP, HSPB1, PPIP5K2, UBTF, MRGBP, ARID4B, PSMD2, KARS1, XYLT1, SERPINH1, MCTP2, CTBP1,
CROCC, RPP30, PADI2, CSMD2, DIRAS2, PDHA2, SPATA31H1, ACACB, SHANK2, PPA2, PKM, PLOD2, TENM2, BPTF, MED12L, PFDN2, ZNF586, KIAA0319, MATN4, ATP6V1D, NPR1, DYNLRB1, PHF6, PALD1, MAP3K7,
RIMS2, SMTN, AGPAT1, PLA2G4A, TUBB6, CNOT11, ZNF541, PRR11, JUN, TXN, TNPO1, PDLIM4, ERBIN, CACNA1G, HOXB5, GSK3B, SGO2, PIN1, GABRR1, TEX2, CPSF2, RBM39, AHNAK, UQCRFS1, BRWD1,
HSD17B4, RUNX1, FAM117B, KANK2, CCM2L, OPHN1, GTF3C4, IGF2BP2, BAHCC1, TPP1, NAV3, ADAMTS20, FRMPD4, TUBB3, RAB11FIP5, TBL2, ITGAL, RPS21, RBFA, CAVIN3, SHE, ARG1, CSF1, ZFHX3, CYP2U1,
CENPV, HCFC2, TMPRSS11A, KMT2A, MAGEB10, TRABD2A, PPP2R2A, LUZP1, MAST4, RRM1, EXOSC1, ACTC1, HOXA10, FLNA, ATP5PO, HADHB, MAP7D1, DUSP15, USP36, IL16, OBSCN, SDF4, ALPK3, PPP2R3B, H2BC14,
CALCOCO2, ABCA9, LGALS7B, ACACA, KCNG3, MYC, RPL26L1, NPC1L1, FZD10, ZC3H7B, WIPF1, ATP5F1C, CTR9, OTUD4, IMMT, DENND6B, MAP1A, SMYD4, ZBTB18, DNAH8, PDS5B, BRD10, LIMS1, TNR, DNAJB12,
MAX, CALD1, DHX58, RPRD2, CHAF1B, CKAP4, MAP3K1, MUC5AC, AIFM2, TRPM1, SLC25A10, ANLN, ARFGAP1, NOMO2, RALGAPA1, HNRNPC, CDK5RAP2, SNRPD2, NCOR2, GPR158, DIP2B, POLR3A, EPC1, PLEKHH1, SIPA1L3,
DDX47, FANCM, NPTX2, MCM4, HIRA, DDX51, UBA52, SETX, MYO18A, POP4, SUCLG2, PREX2, QPCTL, SBNO2
